snoRNA binding
Gallus gallus, Gene Ontology annotations

Binding to a small nucleolar RNA.

Identifier: GO:0030515
Parent terms: is a RNA binding
Child terms with annotated genes: U3 snoRNA binding (8); box H/ACA snoRNA binding (1)
Aspect: molecular function
Evidence codes: IBA biological aspect of ancestor; IEA electronic annotation; ISS sequence or structural similarity

Genes annotated directly (5):
- NOP56 (NOP56 ribonucleoprotein): enables, IEA; IBA
- NOP58 (NOP58 ribonucleoprotein): enables, IEA; IBA
- NUDT16L1 (nudix hydrolase 16 like 1): enables, IBA; IEA; ISS
- NUFIP1 (NUFIP1, FMR1 interacting protein 1): contributes to, IEA
- SDE2 (SDE2 telomere maintenance homolog): enables, IBA; IEA

Genes annotated directly: enables, IBA (4):
IMP3, IMP4, BYSL, HEATR1

Genes annotated directly: enables, IEA (4):
NUDT5, NUDT1, NUDT4, UTP6

Further genes annotated to more specific terms (8):
- DIEXF (digestive organ expansion factor homolog (zebrafish))
- DKC1 (dyskerin pseudouridine synthase 1)
- DHX37 (DEAH-box helicase 37)
- TBL3 (transducin beta like 3)
- RRP9 (ribosomal RNA processing 9, U3 small nucleolar RNA binding protein)
- PDCD11 (programmed cell death 11)
- PRKDC (protein kinase, DNA-activated, catalytic polypeptide)
- XRCC5 (X-ray repair cross complementing 5)
